embryonic digit morphogenesis
Mus musculus, Gene Ontology annotations

The process, occurring in the embryo, by which the anatomical structures of the digit are generated and organized. A digit is one of the terminal divisions of an appendage, such as a finger or toe.

Identifier: GO:0042733
Parent terms: is a embryonic morphogenesis; part of embryonic limb morphogenesis
Child terms with annotated genes: embryonic nail plate morphogenesis (4); apoptotic process involved in embryonic digit morphogenesis (3)
Aspect: biological process
Evidence codes: IDA direct assay; IEA electronic annotation; IGI genetic interaction; IMP mutant phenotype; ISO sequence orthology; ISS sequence or structural similarity

Genes annotated directly (70):
- Tmem107 (transmembrane protein 107): involved in, IMP PMID:22698544
- Msx2 (msh homeobox 2): acts upstream of or within, IGI with Msx1 (results in morphogenesis of forelimb) PMID:21465616; IGI with Msx1 (results in morphogenesis of hindlimb) PMID:21465616; IGI with Msx1 (results in morphogenesis of autopod) PMID:21465616; IGI with Msx1 (results in morphogenesis of nail) PMID:21465616
- Wnt7a (WNT family member 7A): involved in, IEA; ISO
- Shh (sonic hedgehog signaling molecule): acts upstream of or within, IGI with Ift88 PMID:15930098; IGI with Gas1 PMID:17504940; IGI with Gas1 PMID:17504941; IMP PMID:20660756 | involved in, IMP PMID:11044396; IEA
- Sall1 (spalt like transcription factor 1): involved in, IMP PMID:18470945; IEA; ISO
- Gna12 (guanine nucleotide binding protein, alpha 12): acts upstream of or within, IGI with Gnaq PMID:12077299
- Prickle1 (prickle planar cell polarity protein 1): involved in, IMP PMID:23913870
- Ift140 (intraflagellar transport 140): acts upstream of or within, IMP (occurs in embryo) PMID:23469164
- Ttbk2 (tau tubulin kinase 2): acts upstream of or within, IMP (occurs in embryo) PMID:23141541
- Bmpr1a (bone morphogenetic protein receptor, type 1A): acts upstream of or within, IGI with Ctnnb1 PMID:20043884
- Frem2 (Fras1 related extracellular matrix protein 2): acts upstream of or within, IMP PMID:26234751
- Bpnt2 (3'(2'), 5'-bisphosphate nucleotidase 2): acts upstream of or within, IMP PMID:18539921
- Hand2 (heart and neural crest derivatives expressed 2): acts upstream of or within, IDA PMID:12070084
- Tbc1d32 (TBC1 domain family, member 32): acts upstream of or within, IMP PMID:20159594
- Ift54 (intraflagellar transport 54): acts upstream of or within, IMP PMID:21945076
- Hoxd11 (homeobox D11): acts upstream of or within, IGI with Hoxa11 PMID:12869760; IGI with Hoxc11 PMID:12869760; IGI with Gli3 PMID:17714700; IGI with Hoxd12 PMID:17714700; 3 more | involved in, IEA
- Fuz (fuzzy planar cell polarity protein): acts upstream of or within, IMP (occurs in forelimb) PMID:19877275; IMP PMID:27158779
- Megf8 (multiple EGF-like-domains 8): acts upstream of or within, IMP PMID:32203821
- Cnpy4 (canopy FGF signaling regulator 4): acts upstream of or within, IMP PMID:35504891
- Grhl2 (grainyhead like transcription factor 2): acts upstream of or within, IMP PMID:21377456
- Hdac1 (histone deacetylase 1): involved in, IGI with Hdac2 PMID:21093383
- Chst11 (carbohydrate sulfotransferase 11): acts upstream of or within, IMP PMID:16079159
- Sfrp2 (secreted frizzled-related protein 2): acts upstream of or within, IMP PMID:18729207
- Wdpcp (WD repeat containing planar cell polarity effector): acts upstream of or within, IMP PMID:24302887 | involved in, IEA
- Hoxc11 (homeobox C11): acts upstream of or within, IGI with Hoxa11 PMID:12869760; IGI with Hoxd11 PMID:12869760 | involved in, IEA
- Lnpk (lunapark, ER junction formation factor): acts upstream of or within, IGI with Hoxd13 PMID:9342042
- Tbx2 (T-box 2): involved in, IMP PMID:15459098
- Hoxa11 (homeobox A11): acts upstream of or within, IGI with Hoxc11 PMID:12869760; IGI with Hoxd11 PMID:12869760 | involved in, IEA
- C2cd3 (C2 calcium-dependent domain containing 3): acts upstream of or within, IMP PMID:19004860
- Cplane1 (ciliogenesis and planar polarity effector 1): acts upstream of or within, IMP (occurs in limb) PMID:25877302
- Ihh (Indian hedgehog): acts upstream of or within, IGI with Ror2 PMID:20660756; IMP PMID:20660756 | involved in, IEA; ISO
- Alx4 (aristaless-like homeobox 4): acts upstream of or within, IMP PMID:9268572; IGI with Bmp4 PMID:9272948
- Lrp6 (low density lipoprotein receptor-related protein 6): acts upstream of or within, IGI with Lrp5 PMID:15142971; IMP PMID:19795512 | involved in, IEA
- B9d1 (B9 protein domain 1): acts upstream of or within, IMP PMID:22179047
- Gas1 (growth arrest specific 1): acts upstream of or within, IGI with Shh PMID:17504940; IMP PMID:17504940; IGI with Shh PMID:17504941; IMP PMID:17504941
- Tmem231 (transmembrane protein 231): acts upstream of or within, IMP PMID:22179047
- Gli3 (GLI-Kruppel family member GLI3): acts upstream of or within, IMP PMID:16254602; IGI with Hoxd11 PMID:17714700; IGI with Hoxd12 PMID:17714700; IGI with Hoxd13 PMID:17714700; 4 more
- Lrp4 (low density lipoprotein receptor-related protein 4): acts upstream of or within, IMP PMID:16517118
- Lmbr1 (limb region 1): acts upstream of or within, IMP PMID:11606546
- Osr1 (odd-skipped related transcription factor 1): involved in, IGI with Osr2 PMID:21262216
- Tbx3 (T-box 3): acts upstream of or within, IMP PMID:23844108 | involved in, IMP PMID:27046536; ISS; IEA; ISO
- Gli2 (GLI-Kruppel family member GLI2): acts upstream of or within, IMP PMID:19056373
- Hoxd12 (homeobox D12): acts upstream of or within, IGI with Gli3 PMID:17714700; IGI with Hoxd11 PMID:17714700; IGI with Hoxd13 PMID:17714700; IGI with Hoxd11 PMID:8900279; 1 more
- Gnaq (guanine nucleotide binding protein, alpha q polypeptide): acts upstream of or within, IGI with Gna12 PMID:12077299
- Twist1 (twist basic helix-loop-helix transcription factor 1): acts upstream of or within, IMP PMID:15030764
- Map3k20 (mitogen-activated protein kinase kinase kinase 20): involved in, IMP PMID:26755636; IEA; ISO | acts upstream of or within, IMP PMID:26755636
- Bmp4 (bone morphogenetic protein 4): acts upstream of or within, IGI with Alx4 PMID:9268572; IGI with Gli3 PMID:9268572
- Fbxw4 (F-box and WD-40 domain protein 4): acts upstream of or within, IMP PMID:10471509; IMP PMID:9733575
- Msx1 (msh homeobox 1): acts upstream of or within, IGI with Msx2 PMID:21465616
- Gja1 (gap junction protein, alpha 1): acts upstream of or within, IMP PMID:19439426
- Ift88 (intraflagellar transport 88): acts upstream of or within, IMP PMID:12701101; IMP PMID:15755804; IGI with Shh PMID:15930098; IMP PMID:15930098; 2 more
- Ift122 (intraflagellar transport 122): acts upstream of or within, IMP PMID:15755804
- Wnt5a (WNT family member 5A): acts upstream of or within, IMP PMID:19795512
- Mycn (Mycn proto-oncogene, bHLH transcription factor): acts upstream of or within, IMP PMID:17360777
- Tulp3 (TUB like protein 3): acts upstream of or within, IMP PMID:19286674; IMP (occurs in limb digit) PMID:19334287
- Flvcr1 (feline leukemia virus subgroup C cellular receptor 1): acts upstream of or within, IMP PMID:18258918
- Ece1 (endothelin converting enzyme 1): involved in, IEA; ISO
- Rab23 (RAB23, member RAS oncogene family): acts upstream of or within, IMP PMID:15755804; IMP (occurs in hand) PMID:9636176
- Smad4 (SMAD family member 4): involved in, IMP PMID:23034633
- Lrp5 (low density lipoprotein receptor-related protein 5): acts upstream of or within, IGI with Lrp6 PMID:15142971 | involved in, IEA
- Hoxd13 (homeobox D13): acts upstream of or within, IGI with Gli3 PMID:17714700; IGI with Hoxd11 PMID:17714700; IGI with Hoxd12 PMID:17714700; IGI with Hoxd11 PMID:8900279; 2 more
- Ift52 (intraflagellar transport 52): acts upstream of or within, IMP PMID:15930098
- Zbtb16 (zinc finger and BTB domain containing 16): involved in, ISO
- Nog (noggin): involved in, IEA; ISO
- Ctnnb1 (catenin beta 1): acts upstream of or within, IMP PMID:12923052; IGI with Bmpr1a PMID:20043884; IMP PMID:20043884
- Osr2 (odd-skipped related 2): involved in, IGI with Osr1 PMID:21262216
- Ror2 (receptor tyrosine kinase-like orphan receptor 2): acts upstream of or within, IGI with Ihh PMID:20660756; IMP PMID:20660756
- Hdac2 (histone deacetylase 2): involved in, IGI with Hdac1 PMID:21093383
- Intu (inturned planar cell polarity protein): acts upstream of or within, IMP (occurs in forelimb) PMID:25774014 | involved in, IEA
- Mks1 (MKS transition zone complex subunit 1): acts upstream of or within, IMP (occurs in hindlimb) PMID:19776033; IMP (occurs in hindlimb bud) PMID:21045211; IMP (occurs in hindlimb) PMID:23454480

Further genes annotated to more specific terms (4):
Notch1, Fzd6, Bax, Bcl2l11
